positive regulation of dendrite extension
Xenopus laevis, Gene Ontology annotations

Any process that activates or increases the frequency, rate or extent of dendrite extension.

Identifier: GO:1903861
Synonyms: up regulation of dendrite extension; up-regulation of dendrite extension; upregulation of dendrite extension
Parent terms: is a positive regulation of cell growth; is a positive regulation of developmental growth; is a regulation of dendrite extension
Regulates: positively regulates dendrite extension
Aspect: biological process
Evidence codes: ISS sequence or structural similarity

Genes annotated directly (1):
- plaa.S (phospholipase A2-activating protein S homeolog): acts upstream of or within, ISS
